Set: cardiac muscle tissue morphogenesis
Species: Homo sapiens
Database: Harmonizome dataset GO Biological Process Annotations 2015
Description: The process in which the anatomical structures of cardiac muscle tissue are generated and organized. (Gene Ontology, GO_0055008)
Link: http://amigo.geneontology.org/amigo/term/GO:0055008
Set type: biological process

Genes (52):
- TBX20 (T-box transcription factor 20)
- ZFPM2 (zinc finger protein, FOG family member 2)
- WNT2 (Wnt family member 2)
- CCM2L (CCM2 like scaffold protein)
- ZFPM1 (zinc finger protein, FOG family member 1)
- TNNI1 (troponin I1, slow skeletal type)
- TNNC1 (troponin C1, slow skeletal and cardiac type)
- RYR2 (ryanodine receptor 2)
- PKP2 (plakophilin 2)
- FOXC2 (forkhead box C2)
- MYL3 (myosin light chain 3)
- DSP (desmoplakin)
- NKX2-5 (NK2 homeobox 5)
- TNNI3 (troponin I3, cardiac type)
- TPM1 (tropomyosin 1)
- RXRA (retinoid X receptor alpha)
- HAND1 (heart and neural crest derivatives expressed 1)
- TNNT2 (troponin T2, cardiac type)
- EGLN1 (egl-9 family hypoxia inducible factor 1)
- MYL2 (myosin light chain 2)
- COL11A1 (collagen type XI alpha 1 chain)
- ISL1 (ISL LIM homeobox 1)
- RBPJ (recombination signal binding protein for immunoglobulin kappa J region)
- SMAD7 (SMAD family member 7)
- BMP2 (bone morphogenetic protein 2)
- FOXH1 (forkhead box H1)
- FKBP1A (FKBP prolyl isomerase 1A)
- MED1 (mediator complex subunit 1)
- XIRP2 (xin actin binding repeat containing 2)
- FGFR2 (fibroblast growth factor receptor 2)
- ANKRD1 (ankyrin repeat domain 1)
- TTN (titin)
- NRG1 (neuregulin 1)
- PTCD2 (pentatricopeptide repeat domain 2)
- NOTCH1 (notch receptor 1)
- FOXC1 (forkhead box C1)
- HEG1 (heart development protein with EGF like domains 1)
- TGFBR3 (transforming growth factor beta receptor 3)
- LY6E (lymphocyte antigen 6 family member E)
- MYLK2 (myosin light chain kinase 2)
- MYH7 (myosin heavy chain 7)
- MYH6 (myosin heavy chain 6)
- PROX1 (prospero homeobox 1)
- POU4F1 (POU class 4 homeobox 1)
- ACTC1 (actin alpha cardiac muscle 1)
- TCAP (titin-cap)
- MYBPC3 (myosin binding protein C3)
- BMP10 (bone morphogenetic protein 10)
- PITX2 (paired like homeodomain 2)
- DLL4 (delta like canonical Notch ligand 4)
- HEY2 (hes related family bHLH transcription factor with YRPW motif 2)
- HEY1 (hes related family bHLH transcription factor with YRPW motif 1)
